Incontinentia Pigmenti Achromians
Homo sapiens, Harmonizome dataset DisGeNET Gene-Disease Associations

Link: https://www.disgenet.org/browser/0/1/0/C0022283
Set type: disease
Association: gene-disease associations curated from genetic association studies
Measurement: genetic association by data aggregation from genome-wide association and other genetic association studies

Genes (63):
ACACA, ADAMTS13, AHSA1, AIMP2, AKT3, AR, ASIP, BAP1, BMAL2, BMS1, BTBD8, CCL2, CCR2, CD38, CEL, CHIA, CHIT1, CLEC7A, COL5A1, COLEC11, CRK, CRP, CXCL8, CYP51A1, EOMES,
ESRRB, FLNC, GRAP2, IFNG, IL10, IL1A, IL1B, IL1R1, IL1RN, IL4, IL6, KRT14, LTA, MAPK1, MAPK14, MASP1, MITF, MPG, MPV17, MTOR, NME1, PADI4, PARP9, POLDIP2, PTX3,
RNF19A, RPS6, SFTPD, SLC27A5, SMUG1, STAT3, TBX21, TLR2, TNF, TNFRSF1A, TNFRSF1B, TRERF1, WDHD1
